# MYBL1 (MYB proto-oncogene like 1)

Organism: Homo sapiens
Source: ChEA3 tissue library, upper GI
Content: genes co-expressed with the factor in samples of this tissue

Co-expressed genes (300):
RP11-83M16.4 RP11-35D5.4 NLRP14 RP11-407N8.4 HNRNPCL1 OTP CRISP1 RPS17P14 RP11-252O18.3 ANKRD34C LRTM2 AC000081.2 ANKRD30BP1 FDPSP3 ZPBP NIFKP7 RP3-466I7.1 RP11-298A10.1 SLC5A4P1 FAM181A NXF3 RP11-709P2.1 RP11-397E7.1 LCA5L SHISAL2B
KCNH3 RP11-128B16.5 CR848007.5 CR769776.3 RPS4XP18 DCLRE1A SLC8A2 HNRNPCP1 RP11-355K23B.1 ACTG1P21 ACTBP11 KCNMB4 OR7E59P HMGN1P15 LINC01556 KIF18B TKTL1 KIF4B TERF1P1 HMGB1P4 ZNF602P PIPOX GAS2L3 LPA KIF15
AL596220.1 RP11-796G6.1 RP11-119H12.4 RP11-562I5.1 POU5F1 RP11-1060J15.3 RP11-396M11.1 TREH RP11-713H12.1 TP73 GAPDHP63 OTX2 TOP2A ARHGAP19 CATSPER2P1 HMGB1P11 DRC10 PHC1P1 SPC24 CENPP TBX22 ARMC6 CENPA ZNF324B DLGAP5
KIF4A CACNG3 ZXDA NUF2 TPRN PRC1 DIAPH3 ZFAND4 RPL12P14 CR2 PRDM8 CCNA2 ATAD2 CYP3A51P CTD-2528L19.3 EEF1B2P8 RORB AC008280.1 RPL7P31 RP11-644F5.17 TUBG1 PPIAP11 BRD4 KIF14 PMS2P7
ZNF536 ENO1P1 RP11-691N7.6 TMEM89 KCNAB2 CDC20 ARL6IP1 VMAC RP11-432F4.2 RP13-1032I1.10 ASPM RUMY3 SMC4 FBXO11 P2RY10 SGO2 ENOX2 UBE2T RPL12P12 LRRC41 ID2 ADAM11 RP11-436H11.1 CSMD2 CUTC
CDCA2 UBA2 RP11-218F4.2 ZNF43 CENPL OR7E37P PELO NSMCE2 RP11-278C7.1 DEK CKS1B RBMXL1 RP11-480I12.2 PRRX2 LEKR1 BIRC5 MYOM1 RPL4P6 PWWP2B RP11-383G10.3 WDR38 TEKT5 UCHL5 POC1A OR6C4
RP11-93H12.3 PCCB CCNB2 CTD-2315A10.2 MLX DEPDC1 CD200R1L HMGN2 MAP3K15 CEP57L1P1 AC245015.1 RP11-678D18.1 RP11-90P5.1 RBMX2P5 CENPF CTC-448F2.3 RP11-451O13.1 KIF23 SPOCK3 ENPEP PTTG1 SOX10 FDX1 RP11-23E10.4 RPL36P2
RP13-75G22.1 RP11-296O14.1 RP11-440K22.1 LGI4 FABP6 RPS29P6 RP11-603J24.9 RPL21P109 RP11-492I2.1 KHDC1L RP11-872D17.8 HEY1 MARK1 ANKRD2 GAPDHP39 MELK SUMO2P17 RP11-134F2.7 CFHR1 H2AX BARD1 SLC22A10 PFN4 VANGL1 TMEM253
MPP2 TUBB1 MRLN AXDND1 KYAT1 GXYLT1 CKAP2L PNPLA5 FOXN1 TICRR RAD51AP1 H2AZ1 KIF2C RP13-140E4.1 AC017079.4 RPL5P10 CDKN2C CBY2 RP11-570P14.1 ENPP6 STRADBP1 FAM90A9 CUBNP2 FAM90A16 FAM90A3
FAM90A18 FAM90A19 CICP9 AP000949.1 FAM90A14 DCP2 INSM2 FAM90A5 RPL12P33 VN1R12P SRSF10 HMGB1 NCAPH CTC-260E6.2 TRIM59 FAM90A15 GOLGA2P11 RP11-182N22.7 RP11-374M1.10 RP11-446E24.4 SORCS1 PTTG3P NETO1 HMGB2 MAGEB16
TSHB RPS24P7 H2BC21 HNRNPA1P2 LIMCH1 RP11-613C6.4 RPS3AP43 ZSWIM9 RP11-751K21.1 AC093716.1 UBE2C CDK1 COL23A1 BX004987.1 NBPF17P CEACAM21 ZNF555 ACAD9 AC105399.2 RFC4 MIR9-1HG H4C3 AC006011.4 AC113404.1 RPL13AP20
RP11-367G18.2 USP9YP3 PTMS AC108039.1 VAC14 RPL5P24 ATP5MC2P1 AC004692.5 RPRD1B ZNF3 SAXO4 RPL7P10 FRA10AC1 OR10R1P GLIPR1L1 RHOBTB3 RAG1 SIX2 HPS6 LACTB2 RP11-83J16.1 ASTE1 DEPDC1B RDM1 CTB-85P21.1
